tetrameric
Homo sapiens, Harmonizome dataset GeneRIF Biological Term Annotations

Set type: biological term
Association: gene-biological term associations from literature-supported statements describing functions of genes
Measurement: association by literature curation

Genes (64):
CDA VIM S100A1 ARHGAP1 GZMK CSF3R SOD2 SAMHD1 VASP PKD2 PKM IL1A TTR S100A6 NCOR2 S100A2 AGER MUC3A FUT2 MAP2K7 DGAT1 HLA-A MGAT2 TP53 KCNH2
APEX1 CCS TRPC1 MAGOH GLRX5 RBM8A ORAI1 MBL2 CPT2 CNGB3 AQP1 SNCA EIF4A3 KCNQ2 FIBCD1 KCND3 CD247 A2M B2M S100B CSNK2A1 DNM1L APOC2 ENG HBA2
GFAP DNM1 S100A13 CASC3 GADD45B DCXR ADIPOR1 TRPC4 EP300 KCNJ2 KCNQ1 KCNMA1 KARS1 CSNK2B
